Organism: Saccharomyces cerevisiae S288C
Source: Gene Ontology annotations
Aspect: molecular function
Further genes annotated only to more specific terms: 620
Evidence codes: IEA electronic annotation

Genes annotated directly: enables, IEA (4):
PTP3 PPS1 PTP2 YVH1

GO term: catalytic activity, acting on a protein
Catalytic activity that acts to modify a protein.
Identifier: GO:0140096
Parent terms: is a catalytic activity
Child terms with annotated genes: peptidyl-prolyl cis-trans isomerase activity (16); protein disulfide isomerase activity (6); arginyl-tRNA--protein transferase activity (1); biotin--[biotin carboxyl-carrier protein] ligase activity (1); dihydrolipoyllysine-residue succinyltransferase activity (1); dolichyl-phosphate-mannose-protein mannosyltransferase activity (7); holocytochrome-c synthase activity (2); protein kinase activity (135); phosphoprotein phosphatase activity (50); dihydrolipoyllysine-residue acetyltransferase activity (1); tubulin-tyrosine ligase activity (1); peptide-methionine (S)-S-oxide reductase activity (1); peptidase activity (142); protein methyltransferase activity (41); protein prenyltransferase activity (7); palmitoyl-(protein) hydrolase activity (3); microtubule severing ATPase activity (2); ubiquitin-like modifier activating enzyme activity (9); protein-disulfide reductase activity (20); glutaminyl-peptide cyclotransferase activity (1); lipoate-protein ligase activity (1); deoxyhypusine monooxygenase activity (1); protein-cysteine S-acyltransferase activity (7); protein-phosphatidylethanolamide deconjugating activity (1); ubiquitin-like protein transferase activity (115); peptidyl-proline dioxygenase activity (1); protein lysine deacetylase activity (14); peptide-methionine (R)-S-oxide reductase activity (1); lipoyl(octanoyl) transferase activity (1); protein methylesterase activity (2); microtubule plus end polymerase activity (2); protein-N-terminal glutamine amidohydrolase activity (1); protein N-acyltransferase activity (31); ADP-ribosylglutamate-[protein] hydrolase activity (1); protein demethylase activity (4); ATP-dependent histone chaperone activity (3); histone modifying activity (56); RNA polymerase II CTD heptapeptide repeat modifying activity (8); NAD-dependent protein lysine deacylase activity (5); protein asparagine deamidase activity (1)
